fructosamine catabolic process
Mus musculus, Gene Ontology annotations

The chemical reactions and pathways resulting in the breakdown of fructosamine, a fructose molecule containing an amino group in place of a hydroxyl group.

Identifier: GO:0030392
Synonyms: fructosamine breakdown; fructosamine catabolism; fructosamine degradation
Parent terms: is a fructosamine metabolic process; is a amino sugar catabolic process
Aspect: biological process
Evidence codes: ISO sequence orthology; ISS sequence or structural similarity

Genes annotated directly (2):
- Aldh1a1 (aldehyde dehydrogenase family 1, subfamily A1): involved in, ISS; ISO
- Aldh1a7 (aldehyde dehydrogenase family 1, subfamily A7): involved in, ISO
